# Signaling mediated by p38-gamma and p38-delta

Organism: Mus musculus
Source: NCI-Nature Pathway Interaction Database, Enrichment Map gene sets
Note: members projected from human orthologs

Genes (10):
Ccnd1 Mapk13 Mapk12 Stmn1 Pkn1 Map3k20 Map2k3 Eef2k Snta1 Map2k6
